# proliferating embryo Ce

Organism: Caenorhabditis elegans
Source: WormBase development annotations
Further genes annotated only to more specific terms: 354

0-350min after first cleavage at 20 Centigrade. Proliferate from 1 cell to 560 cells. From start of first cleavage till cleavage is over.

Genes expressed at this stage (51):
- ced-9 (Apoptosis regulator ced-9): WBPaper00028561
- meg-4 (J domain-containing protein): WBPaper00046196
- lgl-1 (Lethal giant larvae homologue 2 domain-containing protein): WBPaper00037740
- pyr-1 (Glutamine-dependent carbamoyl-phosphate synthase): WBPaper00031153
- med-1 (GATA-type domain-containing protein): WBPaper00004636
- gfi-3 (Protein gfi-3): WBPaper00037671
- vab-3 (Paired box protein 6 homolog): WBPaper00031561
- odd-1 (Protein odd-skipped-related 1)
- fox-1 (Sex determination protein fox-1): WBPaper00002827
- cdc-25.3 (M-phase inducer phosphatase cdc-25.3): WBPaper00051310
- top-3A (DNA topoisomerase 3): WBPaper00004118
- die-1 (C2H2-type domain-containing protein): WBPaper00041778
- zeel-1 (TIR domain-containing protein): WBPaper00040025
- rga-3 (Rho-GAP domain-containing protein): WBPaper00042325
- tes-1 (uncharacterized protein): WBPaper00064685
- slr-2 (Synthetic with Lin-35/Rb): WBPaper00031832
- ptp-5.1 (Tyrosine-protein phosphatase domain-containing protein): WBPaper00033469
- mboa-7 (Membrane-bound acylglycerophosphatidylinositol O-acyltransferase mboa-7): WBPaper00031342
- rcq-5 (ATP-dependent DNA helicase): WBPaper00006268
- rbx-1 (RING-box protein 1): WBPaper00006218
- mif-3 (MIF-like protein mif-3): WBPaper00005003
- lin-39 (Homeobox protein lin-39): WBPaper00032330
- scc-1 (Sister chromatid cohesion protein 1): WBPaper00005937
- gcna-1 (Germ cell nuclear acidic-1 protein): WBPaper00056476
- rib-1 (Exostosin-1 homolog): WBPaper00050624
- bub-1 (Mitotic checkpoint serine/threonine-protein kinase bub-1): WBPaper00033465
- fli-1 (Protein flightless-1 homolog): WBPaper00030927
- lin-26 (Transcription factor lin-26): WBPaper00002551
- par-4 (Serine/threonine-protein kinase par-4): WBPaper00055640
- rncs-1 (ncRNA): WBPaper00032126
- num-1 (Numb-related protein 1;PID domain-containing protein): WBPaper00004638
- eel-1 (HECT-type E3 ubiquitin transferase): WBPaper00030734
- swan-1 (WD_REPEATS_REGION domain-containing protein): WBPaper00028497
- unc-33 (Amidohydrolase-related domain-containing protein;Protein unc-33): WBPaper00004727
- unc-108 (Ras-related protein Rab-2): WBPaper00031498
- zen-4 (Kinesin-like protein): WBPaper00031507
- sepa-1 (Protein sepa-1): WBPaper00032509
- rhgf-2 (DH domain-containing protein): WBPaper00047112
- dna-2 (DNA replication ATP-dependent helicase/nuclease DNA2): WBPaper00005745
- oef-1 (C2H2-type domain-containing protein): WBPaper00053382
- tlf-1 (TATA box-binding protein-like 1): WBPaper00004352
- such-1 (Suppressor of spindle checkpoint defect 1): WBPaper00037671
- ceh-13 (Homeobox protein ceh-13): WBPaper00032330
- rga-4 (Rho-GAP domain-containing protein): WBPaper00042325
- ceh-10 (Homeobox protein ceh-10): WBPaper00002186
- sex-1 (Steroid hormone receptor family member cnr14): WBPaper00003262
- hlh-14 (Helix-loop-helix protein 14): WBPaper00006354
- klp-20 (Kinesin-like protein klp-20): WBPaper00065085
- nhl-2 (B box-type domain-containing protein): WBPaper00050903
- ife-1 (Eukaryotic translation initiation factor 4E-1;eIF-4F 25 kDa subunit): WBPaper00004940
- meg-3 (uncharacterized protein): WBPaper00046196

Genes expressed at this stage: WBPaper00032329 (13):
mir-42 mir-238 mir-44 mir-250 mir-41 mir-46 mir-1 mir-61 mir-45 mir-60 mir-83 mir-35 mir-231

Identifier: WBls:0000004
Synonyms: early embryo
Parent terms: is a C. elegans life stage occurring during proliferating embryo; part of embryo Ce
Child terms with annotated genes: blastula embryo Ce (109); gastrulating embryo Ce (276); late cleavage stage embryo Ce (233)
